# microtubule plus-end binding (GO:0051010)

Organism: Caenorhabditis elegans
Source: WormEnrichr library Coexpression Predicted GO Molecular Function 2018
Set type: genes predicted for the term from their co-expression with genes already linked to it

Genes (200):
aakb-2, alkb-8, ama-1, ani-1, apc-1, apc-17, arid-1, atm-1, C27D9.1, cars-1, cdc-48.1, cdc-48.2, cdk-12, cdk-2, ced-3, cept-2, cgh-1, chs-1, cku-70, clh-5, cmtr-1, cnt-1, cpar-1, cpb-1, cpb-3,
cpsf-1, csr-1, cul-3, cye-1, cyh-1, cyld-1, dhhc-7, dhhc-8, dna-2, dog-1, dro-1, drp-1, eel-1, egg-4, egg-5, egl-45, emb-4, emc-5, ergo-1, F22G12.4, F23H11.2, F30F8.10, fcho-1, fkb-6, gck-4,
gip-1, gla-3, gld-1, gld-4, glh-2, glh-3, glo-2, glp-1, gpa-16, hda-1, hex-3, him-1, him-6, hira-1, hmg-12, hmp-2, hpo-11, hsp-1, hsp-90, icp-1, ife-3, ima-2, imb-2, imb-3, K12D12.5,
kca-1, kin-4, klp-18, klp-19, larp-1, lat-1, lem-3, lem-4, lex-1, lin-41, luc-7L3, marc-6, math-33, mct-5, mdt-17, mep-1, met-2, mex-1, mre-11, mrp-4, mrp-7, msh-2, msh-6, mut-7, mys-2,
natc-1, nhl-2, nmy-2, npp-10, npp-14, npp-7, npp-9, nprt-1, nsun-2, nte-1, paa-1, pam-1, panl-2, par-3, par-4, parg-1, parp-1, pash-1, pcf-11, perm-1, phf-10, pifk-1A, pigw-1, pod-1, pold-1,
pole-1, ppfr-4, pph-5, ppw-1, prg-1, prmt-1, prp-8, psme-4, ptc-1, puf-3, puf-7, puf-8, R06F6.8, rcor-1, rga-3, rga-4, ribo-1, rme-2, rnp-8, rpn-1, rpn-11, rpn-2, scc-1, scc-3, sep-1,
sftb-1, sinh-1, smgl-2, snrp-200, spd-2, sqv-2, srgp-1, ssl-1, sti-1, such-1, T16G12.6, T26A8.4, taf-6.2, tars-1, tat-3, tba-2, tbb-1, tbcd-1, tcc-1, thum-1, tim-1, tlf-1, tlk-1, tsn-1, uba-1,
uba-2, ubc-15, ubc-26, ubq-1, ubr-1, unc-71, usp-5, vab-1, vbh-1, vps-15, W06E11.1, wago-1, wee-1.3, wip-1, wrn-1, xpb-1, xpd-1, Y48B6A.10, Y48C3A.20, Y57A10A.31, Y92H12BM.1, ythc-2, zfr-1, zyg-12, zyg-8
